Compound: aminopicoline
Species: Homo sapiens
Database: Probes & Drugs

Targets (6):
- KDM4E (lysine demethylase 4E): biochemical pActivity 4.45
- KMT2A (lysine methyltransferase 2A): biochemical pActivity 4.5
- MEN1 (menin 1): biochemical pActivity 4.5
- NOS1 (nitric oxide synthase 1): biochemical pActivity 7.04
- NOS2 (nitric oxide synthase 2): inhibitor; biochemical pActivity 7.4
- NOS3 (nitric oxide synthase 3): biochemical pActivity 6.76
